Transcription factor: SMB (AT1G79580) (part 3 of 4)
Species: Arabidopsis thaliana
Database: AGRIS AtRegNet

DAP-seq targets, PMID 27203113, continued:
AT4G08657, AT4G08670, AT4G08695, AT4G08730, AT4G08740, AT4G08750, AT4G08765, AT4G08867, AT4G08872, AT4G08876, AT4G08910, AT4G08945, AT4G08960, AT4G08991, AT4G09070, AT4G09090, AT4G09100, AT4G09120, AT4G09130, AT4G09150, AT4G09300, AT4G09360, AT4G09420, AT4G09430, AT4G09432,
AT4G09440, AT4G09450, AT4G09452, AT4G09455, AT4G09470, AT4G09530, AT4G09540, AT4G09587, AT4G09630, AT4G09640, AT4G09690, AT4G09760, AT4G09770, AT4G09860, AT4G09870, AT4G09930, AT4G09940, AT4G09950, AT4G09965, AT4G09987, AT4G10010, AT4G10060, AT4G10070, AT4G10150, AT4G10200,
AT4G10201, AT4G10290, AT4G10300, AT4G10330, AT4G10370, AT4G10390, AT4G10430, AT4G10440, AT4G10470, AT4G10480, AT4G10490, AT4G10500, AT4G10507, AT4G10510, AT4G10520, AT4G10530, AT4G10540, AT4G10596, AT4G10603, AT4G10613, AT4G10620, AT4G10660, AT4G10740, AT4G10790, AT4G10820,
AT4G10890, AT4G10895, AT4G10910, AT4G10925, AT4G10955, AT4G11040, AT4G11175, AT4G11300, AT4G11310, AT4G11340, AT4G11393, AT4G11400, AT4G11405, AT4G11410, AT4G11500, AT4G11550, AT4G11570, AT4G11580, AT4G11610, AT4G11670, AT4G11690, AT4G11700, AT4G11730, AT4G11800, AT4G11810,
AT4G11910, AT4G11940, AT4G11950, AT4G11990, AT4G12010, AT4G12050, AT4G12065, AT4G12090, AT4G12115, AT4G12160, AT4G12180, AT4G12190, AT4G12230, AT4G12270, AT4G12280, AT4G12334, AT4G12370, AT4G12380, AT4G12423, AT4G12432, AT4G12450, AT4G12520, AT4G12590, AT4G12617, AT4G12640,
AT4G12731, AT4G12740, AT4G12760, AT4G12790, AT4G12810, AT4G12830, AT4G12870, AT4G12890, AT4G12900, AT4G13040, AT4G13100, AT4G13120, AT4G13180, AT4G13190, AT4G13210, AT4G13230, AT4G13262, AT4G13265, AT4G13285, AT4G13360, AT4G13400, AT4G13490, AT4G13572, AT4G13580, AT4G13590,
AT4G13600, AT4G13615, AT4G13620, AT4G13710, AT4G13820, AT4G13840, AT4G13860, AT4G13918, AT4G13965, AT4G13970, AT4G14060, AT4G14090, AT4G14100, AT4G14149, AT4G14190, AT4G14225, AT4G14226, AT4G14240, AT4G14250, AT4G14251, AT4G14260, AT4G14350, AT4G14358, AT4G14368, AT4G14370,
AT4G14390, AT4G14480, AT4G14500, AT4G14530, AT4G14548, AT4G14610, AT4G14650, AT4G14695, AT4G14720, AT4G14740, AT4G14743, AT4G14780, AT4G14805, AT4G14819, AT4G14990, AT4G15040, AT4G15050, AT4G15053, AT4G15060, AT4G15140, AT4G15150, AT4G15165, AT4G15270, AT4G15390, AT4G15430,
AT4G15450, AT4G15520, AT4G15610, AT4G15630, AT4G15700, AT4G15740, AT4G15790, AT4G15810, AT4G15820, AT4G15970, AT4G16000, AT4G16008, AT4G16030, AT4G16040, AT4G16045, AT4G16050, AT4G16060, AT4G16070, AT4G16095, AT4G16140, AT4G16155, AT4G16162, AT4G16165, AT4G16180, AT4G16190,
AT4G16200, AT4G16220, AT4G16230, AT4G16240, AT4G16360, AT4G16380, AT4G16410, AT4G16490, AT4G16500, AT4G16530, AT4G16610, AT4G16640, AT4G16670, AT4G16680, AT4G16720, AT4G16745, AT4G16748, AT4G16750, AT4G16790, AT4G16810, AT4G16855, AT4G16870, AT4G16920, AT4G16935, AT4G17000,
AT4G17080, AT4G17100, AT4G17150, AT4G17210, AT4G17260, AT4G17360, AT4G17370, AT4G17420, AT4G17470, AT4G17565, AT4G17580, AT4G17650, AT4G17660, AT4G17670, AT4G17700, AT4G17713, AT4G17780, AT4G17800, AT4G17810, AT4G17840, AT4G17900, AT4G17960, AT4G17990, AT4G18030, AT4G18090,
AT4G18110, AT4G18230, AT4G18250, AT4G18255, AT4G18260, AT4G18282, AT4G18310, AT4G18335, AT4G18340, AT4G18380, AT4G18425, AT4G18450, AT4G18465, AT4G18501, AT4G18540, AT4G18580, AT4G18630, AT4G18650, AT4G18850, AT4G18900, AT4G18905, AT4G18920, AT4G18950, AT4G18970, AT4G18975,
AT4G19006, AT4G19045, AT4G19050, AT4G19095, AT4G19110, AT4G19112, AT4G19150, AT4G19160, AT4G19220, AT4G19360, AT4G19370, AT4G19380, AT4G19400, AT4G19410, AT4G19420, AT4G19430, AT4G19440, AT4G19450, AT4G19460, AT4G19510, AT4G19520, AT4G19530, AT4G19550, AT4G19570, AT4G19610,
AT4G19633, AT4G19670, AT4G19720, AT4G19730, AT4G19740, AT4G19820, AT4G19890, AT4G19910, AT4G19970, AT4G19980, AT4G20000, AT4G20040, AT4G20080, AT4G20095, AT4G20100, AT4G20160, AT4G20190, AT4G20200, AT4G20250, AT4G20290, AT4G20325, AT4G20420, AT4G20430, AT4G20450, AT4G20730,
AT4G20800, AT4G20820, AT4G20860, AT4G21065, AT4G21215, AT4G21240, AT4G21250, AT4G21260, AT4G21300, AT4G21360, AT4G21366, AT4G21420, AT4G21437, AT4G21445, AT4G21580, AT4G21630, AT4G21640, AT4G21650, AT4G21700, AT4G21705, AT4G21780, AT4G21890, AT4G21902, AT4G21903, AT4G21910,
AT4G21920, AT4G21950, AT4G21970, AT4G22030, AT4G22065, AT4G22066, AT4G22090, AT4G22120, AT4G22185, AT4G22240, AT4G22250, AT4G22265, AT4G22290, AT4G22370, AT4G22380, AT4G22400, AT4G22470, AT4G22490, AT4G22505, AT4G22517, AT4G22530, AT4G22545, AT4G22560, AT4G22592, AT4G22640,
AT4G22730, AT4G22754, AT4G22758, AT4G22770, AT4G22785, AT4G22800, AT4G22820, AT4G22850, AT4G22860, AT4G22900, AT4G22940, AT4G22960, AT4G23030, AT4G23215, AT4G23340, AT4G23350, AT4G23364, AT4G23440, AT4G23470, AT4G23500, AT4G23510, AT4G23540, AT4G23580, AT4G23590, AT4G23720,
AT4G23740, AT4G23870, AT4G23900, AT4G23915, AT4G23960, AT4G24015, AT4G24025, AT4G24030, AT4G24060, AT4G24070, AT4G24130, AT4G24140, AT4G24160, AT4G24170, AT4G24175, AT4G24265, AT4G24275, AT4G24290, AT4G24320, AT4G24420, AT4G24430, AT4G24480, AT4G24550, AT4G24710, AT4G24780,
AT4G24790, AT4G24805, AT4G24840, AT4G24860, AT4G24880, AT4G24977, AT4G25020, AT4G25030, AT4G25070, AT4G25090, AT4G25160, AT4G25235, AT4G25260, AT4G25300, AT4G25310, AT4G25320, AT4G25400, AT4G25510, AT4G25580, AT4G25670, AT4G25672, AT4G25707, AT4G25740, AT4G25770, AT4G25800,
AT4G25845, AT4G25870, AT4G25930, AT4G25940, AT4G26055, AT4G26130, AT4G26170, AT4G26190, AT4G26310, AT4G26375, AT4G26380, AT4G26390, AT4G26460, AT4G26470, AT4G26542, AT4G26580, AT4G26770, AT4G26790, AT4G26880, AT4G26980, AT4G26990, AT4G27052, AT4G27190, AT4G27270, AT4G27290,
AT4G27300, AT4G27360, AT4G27390, AT4G27435, AT4G27450, AT4G27480, AT4G27510, AT4G27570, AT4G27597, AT4G27610, AT4G27620, AT4G27640, AT4G27657, AT4G27700, AT4G27720, AT4G27870, AT4G27900, AT4G28140, AT4G28160, AT4G28260, AT4G28290, AT4G28330, AT4G28370, AT4G28405, AT4G28430,
AT4G28460, AT4G28480, AT4G28570, AT4G28650, AT4G28780, AT4G28790, AT4G28800, AT4G28811, AT4G28840, AT4G28890, AT4G29020, AT4G29030, AT4G29035, AT4G29090, AT4G29100, AT4G29103, AT4G29110, AT4G29120, AT4G29200, AT4G29240, AT4G29250, AT4G29260, AT4G29450, AT4G29580, AT4G29610,
AT4G29620, AT4G29630, AT4G29690, AT4G29700, AT4G29710, AT4G29770, AT4G29780, AT4G29905, AT4G29920, AT4G29950, AT4G30010, AT4G30020, AT4G30030, AT4G30040, AT4G30050, AT4G30060, AT4G30180, AT4G30230, AT4G30250, AT4G30260, AT4G30330, AT4G30350, AT4G30400, AT4G30410, AT4G30450,
AT4G30460, AT4G30600, AT4G30650, AT4G30662, AT4G30770, AT4G30825, AT4G30830, AT4G30872, AT4G30910, AT4G30940, AT4G30990, AT4G31010, AT4G31020, AT4G31080, AT4G31110, AT4G31115, AT4G31150, AT4G31180, AT4G31210, AT4G31230, AT4G31260, AT4G31310, AT4G31320, AT4G31330, AT4G31440,
AT4G31460, AT4G31470, AT4G31510, AT4G31520, AT4G31570, AT4G31615, AT4G31620, AT4G31630, AT4G31640, AT4G31650, AT4G31660, AT4G31680, AT4G31690, AT4G31740, AT4G31810, AT4G31830, AT4G31880, AT4G31960, AT4G32020, AT4G32050, AT4G32080, AT4G32110, AT4G32140, AT4G32190, AT4G32230,
AT4G32240, AT4G32290, AT4G32330, AT4G32340, AT4G32390, AT4G32440, AT4G32510, AT4G32680, AT4G32760, AT4G32780, AT4G32785, AT4G32800, AT4G32820, AT4G32924, AT4G32950, AT4G32970, AT4G33040, AT4G33060, AT4G33070, AT4G33080, AT4G33145, AT4G33150, AT4G33170, AT4G33230, AT4G33290,
AT4G33310, AT4G33390, AT4G33490, AT4G33550, AT4G33565, AT4G33585, AT4G33590, AT4G33600, AT4G33690, AT4G33780, AT4G33800, AT4G33810, AT4G33830, AT4G33860, AT4G33890, AT4G33900, AT4G33920, AT4G33970, AT4G34170, AT4G34180, AT4G34215, AT4G34220, AT4G34320, AT4G34330, AT4G34360,
AT4G34380, AT4G34450, AT4G34480, AT4G34540, AT4G34555, AT4G34560, AT4G34588, AT4G34730, AT4G34750, AT4G34760, AT4G34780, AT4G34800, AT4G34920, AT4G34930, AT4G34950, AT4G35025, AT4G35030, AT4G35080, AT4G35160, AT4G35240, AT4G35320, AT4G35335, AT4G35360, AT4G35380, AT4G35500,
AT4G35510, AT4G35655, AT4G35670, AT4G35680, AT4G35820, AT4G35837, AT4G35870, AT4G35880, AT4G35985, AT4G36010, AT4G36080, AT4G36120, AT4G36130, AT4G36170, AT4G36180, AT4G36210, AT4G36270, AT4G36370, AT4G36390, AT4G36420, AT4G36430, AT4G36460, AT4G36470, AT4G36500, AT4G36515,
AT4G36520, AT4G36560, AT4G36580, AT4G36610, AT4G36640, AT4G36680, AT4G36700, AT4G36750, AT4G36770, AT4G36790, AT4G36820, AT4G36840, AT4G36850, AT4G36860, AT4G36925, AT4G36945, AT4G36970, AT4G36988, AT4G37022, AT4G37080, AT4G37100, AT4G37170, AT4G37180, AT4G37235, AT4G37250,
AT4G37295, AT4G37420, AT4G37510, AT4G37553, AT4G37560, AT4G37660, AT4G37690, AT4G37705, AT4G37710, AT4G37820, AT4G37850, AT4G37860, AT4G37895, AT4G38020, AT4G38030, AT4G38052, AT4G38092, AT4G38100, AT4G38225, AT4G38340, AT4G38350, AT4G38480, AT4G38552, AT4G38650, AT4G38690,
AT4G38825, AT4G38860, AT4G38870, AT4G38940, AT4G38950, AT4G39020, AT4G39040, AT4G39050, AT4G39110, AT4G39140, AT4G39240, AT4G39290, AT4G39360, AT4G39404, AT4G39420, AT4G39530, AT4G39560, AT4G39610, AT4G39670, AT4G39690, AT4G39700, AT4G39760, AT4G39780, AT4G39795, AT4G39830,
AT4G39838, AT4G39840, AT4G39880, AT4G39952, AT4G39955, AT4G39960, AT4G40000, AT4G40020, AT4G40065, AT4G40070, AT4G40080, AT5G01030, AT5G01070, AT5G01090, AT5G01110, AT5G01200, AT5G01215, AT5G01225, AT5G01250, AT5G01260, AT5G01320, AT5G01365, AT5G01380, AT5G01440, AT5G01460,
AT5G01700, AT5G01734, AT5G01740, AT5G01760, AT5G01800, AT5G01849, AT5G01860, AT5G01880, AT5G01881, AT5G01890, AT5G02000, AT5G02090, AT5G02170, AT5G02180, AT5G02210, AT5G02385, AT5G02450, AT5G02460, AT5G02530, AT5G02540, AT5G02580, AT5G02640, AT5G02660, AT5G02760, AT5G02830,
AT5G02920, AT5G02930, AT5G02940, AT5G02970, AT5G02980, AT5G03000, AT5G03130, AT5G03180, AT5G03250, AT5G03330, AT5G03350, AT5G03377, AT5G03380, AT5G03390, AT5G03430, AT5G03435, AT5G03452, AT5G03460, AT5G03495, AT5G03510, AT5G03580, AT5G03610, AT5G03620, AT5G03640, AT5G03660,
AT5G03668, AT5G03700, AT5G03750, AT5G03795, AT5G03810, AT5G03820, AT5G03830, AT5G03858, AT5G03890, AT5G03900, AT5G03990, AT5G04000, AT5G04010, AT5G04160, AT5G04170, AT5G04267, AT5G04310, AT5G04386, AT5G04390, AT5G04460, AT5G04480, AT5G04520, AT5G04600, AT5G04670, AT5G04680,
AT5G04690, AT5G04700, AT5G04730, AT5G04780, AT5G04810, AT5G04830, AT5G04910, AT5G04970, AT5G04980, AT5G05020, AT5G05025, AT5G05050, AT5G05070, AT5G05180, AT5G05220, AT5G05280, AT5G05282, AT5G05310, AT5G05320, AT5G05330, AT5G05350, AT5G05600, AT5G05657, AT5G05670, AT5G05720,
AT5G05790, AT5G05795, AT5G05800, AT5G05820, AT5G05880, AT5G05890, AT5G05900, AT5G05910, AT5G05945, AT5G06010, AT5G06190, AT5G06220, AT5G06270, AT5G06278, AT5G06280, AT5G06330, AT5G06400, AT5G06470, AT5G06520, AT5G06570, AT5G06580, AT5G06790, AT5G06800, AT5G07030, AT5G07090,
AT5G07140, AT5G07160, AT5G07215, AT5G07330, AT5G07340, AT5G07360, AT5G07490, AT5G07600, AT5G07640, AT5G07730, AT5G07740, AT5G07760, AT5G07770, AT5G07800, AT5G07810, AT5G07850, AT5G07910, AT5G07980, AT5G08010, AT5G08060, AT5G08090, AT5G08110, AT5G08220, AT5G08250, AT5G08270,
AT5G08315, AT5G08340, AT5G08391, AT5G08400, AT5G08480, AT5G08560, AT5G08660, AT5G08695, AT5G09280, AT5G09300, AT5G09430, AT5G09480, AT5G09560, AT5G09710, AT5G09770, AT5G09830, AT5G09850, AT5G09960, AT5G10110, AT5G10130, AT5G10160, AT5G10210, AT5G10310, AT5G10350, AT5G10504,
AT5G10540, AT5G10560, AT5G10570, AT5G10590, AT5G10620, AT5G10630, AT5G10660, AT5G10695, AT5G10745, AT5G10750, AT5G10770, AT5G10820, AT5G10946, AT5G10970, AT5G11000, AT5G11027, AT5G11070, AT5G11090, AT5G11140, AT5G11242, AT5G11250, AT5G11290, AT5G11325, AT5G11360, AT5G11410,
AT5G11470, AT5G11480, AT5G11560, AT5G11600, AT5G11640, AT5G11660, AT5G11720, AT5G11730, AT5G11820, AT5G11830, AT5G11840, AT5G11930, AT5G11960, AT5G11990, AT5G12050, AT5G12100, AT5G12110, AT5G12190, AT5G12260, AT5G12270, AT5G12280, AT5G12300, AT5G12323, AT5G12420, AT5G12880,
AT5G12900, AT5G13030, AT5G13070, AT5G13130, AT5G13140, AT5G13181, AT5G13225, AT5G13230, AT5G13250, AT5G13260, AT5G13350, AT5G13380, AT5G13440, AT5G13610, AT5G13620, AT5G13810, AT5G13845, AT5G13880, AT5G13920, AT5G13940, AT5G13970, AT5G14011, AT5G14020, AT5G14035, AT5G14090,
AT5G14210, AT5G14360, AT5G14370, AT5G14440, AT5G14470, AT5G14480, AT5G14510, AT5G14520, AT5G14560, AT5G14602, AT5G14610, AT5G14690, AT5G14700, AT5G14730, AT5G14790, AT5G14890, AT5G14940, AT5G14980, AT5G14990, AT5G14995, AT5G15000, AT5G15022, AT5G15050, AT5G15080, AT5G15110,
AT5G15120, AT5G15280, AT5G15550, AT5G15570, AT5G15690, AT5G15700, AT5G15750, AT5G15790, AT5G15940, AT5G15990, AT5G16060, AT5G16070, AT5G16090, AT5G16100, AT5G16120, AT5G16210, AT5G16240, AT5G16250, AT5G16280, AT5G16286, AT5G16300, AT5G16350, AT5G16360, AT5G16410, AT5G16470,
AT5G16500, AT5G16520, AT5G16590, AT5G16610, AT5G16700, AT5G16720, AT5G16740, AT5G16880, AT5G16920, AT5G16960, AT5G16990, AT5G17010, AT5G17080, AT5G17090, AT5G17120, AT5G17233, AT5G17250, AT5G17350, AT5G17360, AT5G17370, AT5G17380, AT5G17500, AT5G17540, AT5G17580, AT5G17590,
AT5G17600, AT5G17650, AT5G17660, AT5G17720, AT5G17725, AT5G17730, AT5G17795, AT5G17830, AT5G17847, AT5G17900, AT5G17960, AT5G17980, AT5G18030, AT5G18090, AT5G18130, AT5G18140, AT5G18160, AT5G18190, AT5G18220, AT5G18260, AT5G18310, AT5G18320, AT5G18330, AT5G18340, AT5G18350,
AT5G18362, AT5G18390, AT5G18407, AT5G18420, AT5G18450, AT5G18470, AT5G18490, AT5G18550, AT5G18610, AT5G18750, AT5G18755, AT5G18780, AT5G18850, AT5G18910, AT5G18940, AT5G18950, AT5G18970, AT5G19025, AT5G19030, AT5G19050, AT5G19060, AT5G19070, AT5G19090, AT5G19095, AT5G19120,
AT5G19151, AT5G19165, AT5G19170, AT5G19172, AT5G19190, AT5G19270, AT5G19390, AT5G19440, AT5G19473, AT5G19540, AT5G19570, AT5G19580, AT5G19630, AT5G19640, AT5G19700, AT5G19740, AT5G19760, AT5G19850, AT5G19860, AT5G19870, AT5G19880, AT5G19890, AT5G19900, AT5G19970, AT5G20080,
AT5G20160, AT5G20170, AT5G20220, AT5G20260, AT5G20310, AT5G20440, AT5G20600, AT5G20700, AT5G20750, AT5G20810, AT5G20885, AT5G21020, AT5G21030, AT5G21080, AT5G21100, AT5G21110, AT5G21280, AT5G21900, AT5G21940, AT5G21950, AT5G22080, AT5G22090, AT5G22120, AT5G22150, AT5G22180,
AT5G22210, AT5G22310, AT5G22390, AT5G22430, AT5G22440, AT5G22460, AT5G22470, AT5G22530, AT5G22540, AT5G22545, AT5G22550, AT5G22555, AT5G22660, AT5G22700, AT5G22730, AT5G22760, AT5G22780, AT5G22791, AT5G22810, AT5G22850, AT5G22870, AT5G22890, AT5G22930, AT5G22960, AT5G23100,
AT5G23170, AT5G23180, AT5G23235, AT5G23250, AT5G23280, AT5G23340, AT5G23360, AT5G23380, AT5G23390, AT5G23400, AT5G23405, AT5G23413, AT5G23510, AT5G23535, AT5G23550, AT5G23710, AT5G23750, AT5G23830, AT5G23890, AT5G23920, AT5G23970, AT5G24000, AT5G24010, AT5G24040, AT5G24050,
AT5G24070, AT5G24080, AT5G24100, AT5G24180, AT5G24205, AT5G24210, AT5G24316, AT5G24320, AT5G24350, AT5G24355, AT5G24370, AT5G24390, AT5G24430, AT5G24510, AT5G24557, AT5G24650, AT5G24680, AT5G24735, AT5G24740, AT5G24775, AT5G24790, AT5G24810, AT5G24820, AT5G24830, AT5G24870,
AT5G24879, AT5G24890, AT5G24915, AT5G24940, AT5G25040, AT5G25050, AT5G25102, AT5G25170, AT5G25260, AT5G25280, AT5G25310, AT5G25320, AT5G25330, AT5G25340, AT5G25360, AT5G25400, AT5G25410, AT5G25415, AT5G25420, AT5G25422, AT5G25430, AT5G25440, AT5G25451, AT5G25470, AT5G25475,
AT5G25490, AT5G25500, AT5G25530, AT5G25550, AT5G25560, AT5G25590, AT5G25754, AT5G25770, AT5G25800, AT5G25820, AT5G25840, AT5G25850, AT5G25920, AT5G25930, AT5G26010, AT5G26080, AT5G26090, AT5G26100, AT5G26114, AT5G26130, AT5G26150, AT5G26160, AT5G26190, AT5G26220, AT5G26250,
AT5G26300, AT5G26330, AT5G26590, AT5G26600, AT5G26610, AT5G26620, AT5G26670, AT5G26692, AT5G26717, AT5G26731, AT5G26760, AT5G27020, AT5G27037, AT5G27043, AT5G27120, AT5G27140, AT5G27220, AT5G27230, AT5G27238, AT5G27300, AT5G27310, AT5G27430, AT5G27460, AT5G27500, AT5G27510,
AT5G27560, AT5G27700, AT5G27830, AT5G27850, AT5G27860, AT5G27870, AT5G27889, AT5G27900, AT5G27920, AT5G27930, AT5G27945, AT5G27950, AT5G28010, AT5G28050, AT5G28052, AT5G28145, AT5G28180, AT5G28190, AT5G28210, AT5G28220, AT5G28237, AT5G28240, AT5G28280, AT5G28285, AT5G28287,
AT5G28295, AT5G28310, AT5G28405, AT5G28463, AT5G28469, AT5G28480, AT5G28500, AT5G28523, AT5G28524, AT5G28525, AT5G28635, AT5G28637, AT5G28642, AT5G28644, AT5G28662, AT5G28690, AT5G28696, AT5G28730, AT5G28773, AT5G28776, AT5G28865, AT5G28870, AT5G28880, AT5G28892, AT5G28894,
AT5G28900, AT5G28910, AT5G28927, AT5G28935, AT5G28950, AT5G29015, AT5G29029, AT5G29031, AT5G29060, AT5G29090, AT5G29560, AT5G29577, AT5G29629, AT5G29890, AT5G30060, AT5G30207, AT5G30380, AT5G30480, AT5G30490, AT5G30852, AT5G30942, AT5G31122, AT5G31314, AT5G31355, AT5G31702,
AT5G32072, AT5G32112, AT5G32460, AT5G32597, AT5G32600, AT5G32619, AT5G32624, AT5G32630, AT5G32690, AT5G32702, AT5G32825, AT5G32850, AT5G32925, AT5G32975, AT5G33050, AT5G33070, AT5G33175, AT5G33254, AT5G33270, AT5G33285, AT5G33315, AT5G33370, AT5G33380, AT5G33393, AT5G33406,
AT5G33415, AT5G33420, AT5G33421, AT5G33441, AT5G33806, AT5G34450, AT5G34602, AT5G34728, AT5G34790, AT5G34832, AT5G34833, AT5G34835, AT5G34839, AT5G34841, AT5G34846, AT5G34848, AT5G34852, AT5G34854, AT5G34857, AT5G34865, AT5G34867, AT5G34870, AT5G34945, AT5G35045, AT5G35050,
AT5G35069, AT5G35073, AT5G35076, AT5G35110, AT5G35111, AT5G35140, AT5G35160, AT5G35170, AT5G35180, AT5G35200, AT5G35205, AT5G35250, AT5G35341, AT5G35353, AT5G35370, AT5G35400, AT5G35420, AT5G35460, AT5G35510, AT5G35603, AT5G35640, AT5G35660, AT5G35680, AT5G35720, AT5G35730,
AT5G35732, AT5G35735, AT5G35736, AT5G35740, AT5G35753, AT5G35756, AT5G35780, AT5G35800, AT5G35860, AT5G35880, AT5G35926, AT5G35932, AT5G35935, AT5G35950, AT5G35960, AT5G36080, AT5G36160, AT5G36200, AT5G36210, AT5G36223, AT5G36230, AT5G36240, AT5G36260, AT5G36270, AT5G36280,
AT5G36296, AT5G36297, AT5G36900, AT5G36904, AT5G37040, AT5G37140, AT5G37160, AT5G37170, AT5G37175, AT5G37200, AT5G37210, AT5G37220, AT5G37230, AT5G37250, AT5G37310, AT5G37320, AT5G37430, AT5G37442, AT5G37445, AT5G37450, AT5G37460, AT5G37476, AT5G37478, AT5G37480, AT5G37490,
AT5G37540, AT5G37550, AT5G37610, AT5G37650, AT5G37710, AT5G37732, AT5G37890, AT5G37920, AT5G37930, AT5G37940, AT5G38000, AT5G38005, AT5G38020, AT5G38035, AT5G38096, AT5G38100, AT5G38130, AT5G38160, AT5G38170, AT5G38200, AT5G38210, AT5G38212, AT5G38240, AT5G38250, AT5G38270,
AT5G38300, AT5G38310, AT5G38344, AT5G38360, AT5G38383, AT5G38386, AT5G38390, AT5G38393, AT5G38396, AT5G38440, AT5G38490, AT5G38520, AT5G38550, AT5G38565, AT5G38570, AT5G38600, AT5G38610, AT5G38620, AT5G38700, AT5G38705, AT5G38710, AT5G38730, AT5G38810, AT5G38900, AT5G38960,
AT5G39000, AT5G39095, AT5G39110, AT5G39230, AT5G39330, AT5G39380, AT5G39390, AT5G39430, AT5G39450, AT5G39460, AT5G39470, AT5G39480, AT5G39532, AT5G39540, AT5G39730, AT5G39785, AT5G39850, AT5G39861, AT5G39863, AT5G39870, AT5G39890, AT5G39960, AT5G39990, AT5G40000, AT5G40070,
AT5G40110, AT5G40140, AT5G40155, AT5G40180, AT5G40275, AT5G40290, AT5G40320, AT5G40348, AT5G40382, AT5G40410, AT5G40450, AT5G40460, AT5G40470, AT5G40490, AT5G40510, AT5G40590, AT5G40595, AT5G40605, AT5G40680, AT5G40690, AT5G40720, AT5G40750, AT5G40830, AT5G40860, AT5G40880,
AT5G40960, AT5G41060, AT5G41109, AT5G41110, AT5G41130, AT5G41170, AT5G41250, AT5G41300, AT5G41310, AT5G41390, AT5G41420, AT5G41460, AT5G41490, AT5G41505, AT5G41510, AT5G41530, AT5G41540, AT5G41550, AT5G41560, AT5G41580, AT5G41614, AT5G41620, AT5G41685, AT5G41710, AT5G41730,
AT5G41750, AT5G41765, AT5G41774, AT5G41780, AT5G41800, AT5G41840, AT5G42010, AT5G42050, AT5G42203, AT5G42210, AT5G42223, AT5G42325, AT5G42410, AT5G42420, AT5G42490, AT5G42505, AT5G42560, AT5G42568, AT5G42570, AT5G42591, AT5G42635, AT5G42640, AT5G42660, AT5G42680, AT5G42760,
AT5G42830, AT5G42850, AT5G42930, AT5G42950, AT5G42960, AT5G43020, AT5G43065, AT5G43105, AT5G43120, AT5G43175, AT5G43190, AT5G43390, AT5G43400, AT5G43403, AT5G43420, AT5G43440, AT5G43450, AT5G43455, AT5G43520, AT5G43535, AT5G43560, AT5G43590, AT5G43620, AT5G43740, AT5G43745,
AT5G43770, AT5G43790, AT5G43820, AT5G43870, AT5G43920, AT5G43950, AT5G44000, AT5G44005, AT5G44040, AT5G44050, AT5G44065, AT5G44255, AT5G44260, AT5G44270, AT5G44310, AT5G44345, AT5G44360, AT5G44375, AT5G44380, AT5G44400, AT5G44416, AT5G44417, AT5G44418, AT5G44440, AT5G44470,
AT5G44500, AT5G44540, AT5G44550, AT5G44562, AT5G44572, AT5G44578, AT5G44660, AT5G44680, AT5G44690, AT5G44730, AT5G44760, AT5G44770, AT5G44820, AT5G44894, AT5G44940, AT5G44950, AT5G44960, AT5G44990, AT5G45020, AT5G45085, AT5G45095, AT5G45120, AT5G45190, AT5G45200, AT5G45210,
AT5G45230, AT5G45240, AT5G45275, AT5G45276, AT5G45280, AT5G45320, AT5G45440, AT5G45630, AT5G45650, AT5G45670, AT5G45715, AT5G45740, AT5G45790, AT5G45840, AT5G45850, AT5G45950, AT5G45973, AT5G45990, AT5G46030, AT5G46040, AT5G46060, AT5G46080, AT5G46105, AT5G46115, AT5G46170,
AT5G46200, AT5G46260, AT5G46270, AT5G46310, AT5G46380, AT5G46420, AT5G46440, AT5G46460, AT5G46490, AT5G46500, AT5G46510, AT5G46530, AT5G46560, AT5G46580, AT5G46595, AT5G46600, AT5G46610, AT5G46640, AT5G46660, AT5G46710, AT5G46720, AT5G46820, AT5G46900, AT5G46915, AT5G47000,
AT5G47030, AT5G47050, AT5G47070, AT5G47130, AT5G47150, AT5G47190, AT5G47225, AT5G47229, AT5G47250, AT5G47290, AT5G47300, AT5G47306, AT5G47330, AT5G47340, AT5G47360, AT5G47420, AT5G47435, AT5G47440, AT5G47445, AT5G47455, AT5G47460, AT5G47510, AT5G47530, AT5G47590, AT5G47620,
AT5G47690, AT5G47818, AT5G47860, AT5G47950, AT5G48060, AT5G48110, AT5G48130, AT5G48175, AT5G48200, AT5G48205, AT5G48310, AT5G48370, AT5G48385, AT5G48440, AT5G48470, AT5G48490, AT5G48500, AT5G48510, AT5G48550, AT5G48560, AT5G48570, AT5G48610, AT5G48657, AT5G48660, AT5G48680,
AT5G48690, AT5G48710, AT5G48730, AT5G48740, AT5G48780, AT5G48900, AT5G48940, AT5G49040, AT5G49050, AT5G49060, AT5G49120, AT5G49130, AT5G49170, AT5G49280, AT5G49301, AT5G49320, AT5G49334, AT5G49350, AT5G49420, AT5G49448, AT5G49525, AT5G49580, AT5G49610, AT5G49640, AT5G49665,
AT5G49690, AT5G49770, AT5G49780, AT5G49790, AT5G49850, AT5G49870, AT5G49900, AT5G49920, AT5G50100, AT5G50120, AT5G50150, AT5G50170, AT5G50175, AT5G50180, AT5G50190, AT5G50230, AT5G50290, AT5G50310, AT5G50340, AT5G50345, AT5G50360, AT5G50410, AT5G50450, AT5G50460, AT5G50500,
AT5G50740, AT5G50760, AT5G50780, AT5G50840, AT5G50860, AT5G50890, AT5G50915, AT5G51105, AT5G51110, AT5G51130, AT5G51170, AT5G51180, AT5G51260, AT5G51320, AT5G51370, AT5G51420, AT5G51470, AT5G51500, AT5G51540, AT5G51560, AT5G51670, AT5G51800, AT5G51840, AT5G51845, AT5G51890,
AT5G51920, AT5G51930, AT5G52050, AT5G52055, AT5G52270, AT5G52390, AT5G52410, AT5G52420, AT5G52450, AT5G52480, AT5G52490, AT5G52650, AT5G52680, AT5G52690, AT5G52700, AT5G52710, AT5G52760, AT5G52780, AT5G52882, AT5G52890, AT5G52901, AT5G52980, AT5G52990, AT5G53010, AT5G53020,
AT5G53030, AT5G53050, AT5G53100, AT5G53230, AT5G53260, AT5G53380, AT5G53410, AT5G53420, AT5G53451, AT5G53490, AT5G53500, AT5G53540, AT5G53570, AT5G53588, AT5G53590, AT5G53635, AT5G53640, AT5G53650, AT5G53700, AT5G53710, AT5G53740, AT5G53770, AT5G53775, AT5G53780, AT5G53790,
AT5G53800, AT5G53815, AT5G53850, AT5G53880, AT5G53895, AT5G53900, AT5G53940, AT5G53960, AT5G54010, AT5G54045, AT5G54062, AT5G54130, AT5G54145, AT5G54148, AT5G54165, AT5G54200, AT5G54206, AT5G54210, AT5G54240, AT5G54300, AT5G54365, AT5G54370, AT5G54375, AT5G54400, AT5G54460,
AT5G54480, AT5G54530, AT5G54585, AT5G54630, AT5G54661, AT5G54760, AT5G54820, AT5G54850, AT5G54860, AT5G54865, AT5G54930, AT5G54950, AT5G54990, AT5G55010, AT5G55040, AT5G55050, AT5G55056, AT5G55100, AT5G55110, AT5G55150, AT5G55330, AT5G55350, AT5G55400, AT5G55420, AT5G55440,
AT5G55450, AT5G55510, AT5G55520, AT5G55530, AT5G55550, AT5G55640, AT5G55650, AT5G55660, AT5G55770, AT5G55780, AT5G55790, AT5G55830, AT5G55860, AT5G55893, AT5G55900, AT5G55950, AT5G55980, AT5G56040, AT5G56050, AT5G56120, AT5G56200, AT5G56260, AT5G56310, AT5G56368, AT5G56390,
AT5G56400, AT5G56410, AT5G56452, AT5G56460, AT5G56520, AT5G56530, AT5G56544, AT5G56560, AT5G56570, AT5G56610, AT5G56690, AT5G56790, AT5G56820, AT5G56830, AT5G56850, AT5G56880, AT5G56890, AT5G56960, AT5G56975, AT5G56990, AT5G57040, AT5G57060, AT5G57070, AT5G57080, AT5G57100,
AT5G57170, AT5G57181, AT5G57200, AT5G57270, AT5G57340, AT5G57345, AT5G57391, AT5G57400, AT5G57410, AT5G57460, AT5G57480, AT5G57510, AT5G57570, AT5G57580, AT5G57610, AT5G57640, AT5G57670, AT5G57700, AT5G57710, AT5G57720, AT5G57730, AT5G57760, AT5G57770, AT5G57820, AT5G57960,
AT5G58000, AT5G58110, AT5G58120, AT5G58300, AT5G58390, AT5G58410, AT5G58412, AT5G58530, AT5G58640, AT5G58660, AT5G58720, AT5G58750, AT5G58784, AT5G58787, AT5G58810, AT5G58820, AT5G58830, AT5G58840, AT5G58880, AT5G58900, AT5G58980, AT5G59000, AT5G59050, AT5G59055, AT5G59070,
AT5G59100, AT5G59110, AT5G59130, AT5G59170, AT5G59190, AT5G59240, AT5G59260, AT5G59305, AT5G59360, AT5G59530, AT5G59540, AT5G59600, AT5G59616, AT5G59650, AT5G59662, AT5G59690, AT5G59770, AT5G59960, AT5G60010, AT5G60060, AT5G60070, AT5G60080, AT5G60090, AT5G60130, AT5G60160,
AT5G60170, AT5G60190, AT5G60240, AT5G60310, AT5G60335, AT5G60350, AT5G60470, AT5G60520, AT5G60530, AT5G60580, AT5G60610, AT5G60615, AT5G60650, AT5G60680, AT5G60700, AT5G60710, AT5G60720, AT5G60805, AT5G61100, AT5G61110, AT5G61120, AT5G61180, AT5G61190, AT5G61280, AT5G61290,
AT5G61340, AT5G61350, AT5G61360, AT5G61490, AT5G61510, AT5G61560, AT5G61570, AT5G61620, AT5G61710, AT5G61720, AT5G61750, AT5G61880, AT5G61890, AT5G61950, AT5G62065, AT5G62080, AT5G62150, AT5G62200, AT5G62240, AT5G62280, AT5G62300, AT5G62360, AT5G62420, AT5G62560, AT5G62570,
AT5G62576, AT5G62627, AT5G62720, AT5G62730, AT5G62750, AT5G62780, AT5G62820, AT5G62840, AT5G62865, AT5G62900, AT5G62970, AT5G63060, AT5G63085, AT5G63087, AT5G63130, AT5G63220, AT5G63225, AT5G63290, AT5G63340, AT5G63410, AT5G63440, AT5G63520, AT5G63630, AT5G63690, AT5G63700,
AT5G63710, AT5G63900, AT5G63930, AT5G63941, AT5G63960, AT5G64010, AT5G64030, AT5G64090, AT5G64110, AT5G64130, AT5G64220, AT5G64230, AT5G64250, AT5G64341, AT5G64342, AT5G64343, AT5G64420, AT5G64450, AT5G64490, AT5G64505, AT5G64640, AT5G64735, AT5G64790, AT5G64855, AT5G64880,
AT5G65030, AT5G65040, AT5G65120, AT5G65130, AT5G65166, AT5G65170, AT5G65180, AT5G65207, AT5G65220, AT5G65250, AT5G65274, AT5G65290, AT5G65300, AT5G65305, AT5G65320, AT5G65400, AT5G65440, AT5G65533, AT5G65615, AT5G65676, AT5G65687, AT5G65820, AT5G65840, AT5G65910, AT5G65920,
AT5G65990, AT5G66050, AT5G66070, AT5G66080, AT5G66180, AT5G66260, AT5G66340, AT5G66370, AT5G66390, AT5G66430, AT5G66440, AT5G66455, AT5G66540, AT5G66650, AT5G66658, AT5G66670, AT5G66720, AT5G66740, AT5G66755, AT5G66790, AT5G66817, AT5G66830, AT5G66890, AT5G66950, AT5G66960,
AT5G66970, AT5G67000, AT5G67040, AT5G67140, AT5G67200, AT5G67220, AT5G67290, AT5G67340, AT5G67350, AT5G67390, AT5G67411, AT5G67430, AT5G67455, AT5G67460, AT5G67540, AT5G67550, AT5G67610, AT5G67630, AT5G67640, AT5MAT, ATA27, ATAN11, AtATG18a, ATATH8, ATAUX2-11,
ATBET12, ATBETAFRUCT4, ATBFRUCT1, ATBRXL2, ATCHR12, ATCHX1, ATCHX13, ATCSLA09, ATCSLA15, ATCTH, ATDUF1, ATE1, ATERDJ3B, ATFP8, ATG18B, ATG18D, ATG18G, ATG18H, ATG6, ATG8E, ATG8H, ATHAL3B, ATHB13, ATI1, ATI2,
ATIM, AtIPCS1, AtIPCS3, ATK1, ATK3, ATK4, ATKRS-1, ATL1F, ATL3, ATL43, ATL5, ATL63, ATL8, ATL9, ATLIG4, ATM, ATM1, ATMAP65-6, ATMPK8, AtMT4a, AtMYB103, ATMYC1, AtNug2, ATOEP16-2, ATOZI1,
ATPC1, ATPK7, ATPMEPCRC, ATPMEPCRD, AtPOT1a, ATPP2-B3, ATPUP20, ATPXG2, ATRER1A, ATRER1C1, ATRPAC42, ATRX, ATSAC1B, ATSMC2, ATSRL1, ATSTE14B, ATSTE24, ATSYP24, ATSYTF, ATTPPA, ATUBC2-1, ATXR2, ATXR6, AUD1, AUF2
